# autosomal recessive nonsyndromic deafness 39

Organism: Rattus norvegicus
Source: Rat Genome Database disease ontology annotations
Evidence codes: ISO sequence orthology; ISS sequence or structural similarity

An autosomal recessive nonsyndromic deafness that is characterized by prelingual onset with severe to profound, downsloping hearing loss and has material basis in mutation in the HGF gene on chromosome 7q21.

Genes annotated directly (1):
- Hgf (hepatocyte growth factor): ISO from CTD; ISO from OMIM; ISO from ClinVar PMID:18564920; 2 more

Identifier: DOID:0110497
Synonyms: autosomal recessive deafness 39; AUTOSOMAL RECESSIVE NONSYNDROMIC HEARING LOSS 39; DFNB39
Parent terms: is a autosomal recessive nonsyndromic deafness
